# GOBP_POSITIVE_REGULATION_OF_FIBROBLAST_GROWTH_FACTOR_RECEPTOR_SIGNALING_PATHWAY

Organism: Homo sapiens
Source: MSigDB 2026.2.Hs, GO biological process

positive regulation of fibroblast growth factor receptor signaling pathway

Members (8):
- DSTYK (dual serine/threonine and tyrosine protein kinase)
- FGFBP3 (fibroblast growth factor binding protein 3)
- ITGB1 (integrin subunit beta 1)
- MIR146A (microRNA 146a)
- NPTN (neuroplastin)
- NRXN1 (neurexin 1)
- PRKD2 (protein kinase D2)
- SMOC2 (SPARC related modular calcium binding 2)

Exact source: GO:0045743
